# Smith-McCort dysplasia

Organism: Mus musculus
Source: Alliance of Genome Resources disease annotations
Evidence codes: IEA electronic annotation; TAS traceable author statement

A Dyggve-Melchior-Clausen disease that is characterized by short limbs and a short trunk with a barrel-shaped chest.

Associated genes (10):
- Rab3b (RAB3B, member RAS oncogene family): implicated via orthology, IEA based on SEC4 (Sce)
- Rab12 (RAB12, member RAS oncogene family): implicated via orthology, IEA based on SEC4 (Sce)
- Rab8b (RAB8B, member RAS oncogene family): implicated via orthology, IEA based on SEC4 (Sce)
- Rab3d (RAB3D, member RAS oncogene family): implicated via orthology, IEA based on SEC4 (Sce)
- Rab13 (RAB13, member RAS oncogene family): implicated via orthology, IEA based on SEC4 (Sce)
- Rab10 (RAB10, member RAS oncogene family): implicated via orthology, IEA based on SEC4 (Sce)
- Rab8a (RAB8A, member RAS oncogene family): implicated via orthology, IEA based on SEC4 (Sce)
- Rab3c (RAB3C, member RAS oncogene family): implicated via orthology, IEA based on SEC4 (Sce)
- Dym (dymeclin): implicated, TAS (Dym<Gt(GTR1.3)1Rul>) PMID:18852472
- Rab3a (RAB3A, member RAS oncogene family): implicated via orthology, IEA based on SEC4 (Sce)

Further genes annotated to more specific terms (1):
Rab33b

Identifier: DOID:0060247
Synonyms: SMC
Parent terms: is a Dyggve-Melchior-Clausen disease
Child terms with annotated genes: Smith-McCort dysplasia 1 (1); Smith-McCort dysplasia 2 (1)
